Organism: Homo sapiens
Source: Enrichr library Rummagene signatures
Set type: gene sets mined from supplementary tables of open-access papers
Resource: https://rummagene.com/

Labelled up (37):
- ABCD3 (ATP binding cassette subfamily D member 3)
- ADIPOR2 (adiponectin receptor 2)
- ALG5 (ALG5 dolichyl-phosphate beta-glucosyltransferase)
- BTF3L4 (basic transcription factor 3 like 4)
- ELOVL6 (ELOVL fatty acid elongase 6)
- FXN (frataxin)
- GANAB (glucosidase II alpha subunit)
- GATAD2A (GATA zinc finger domain containing 2A)
- GET1 (guided entry of tail-anchored proteins factor 1)
- HIRA (histone cell cycle regulator)
- IER3IP1 (immediate early response 3 interacting protein 1)
- ING5 (inhibitor of growth family member 5)
- KCTD20 (potassium channel tetramerization domain containing 20)
- LETM1 (leucine zipper and EF-hand containing transmembrane protein 1)
- MAPK9 (mitogen-activated protein kinase 9)
- MLEC (malectin)
- MPZL3 (myelin protein zero like 3)
- MYBL1 (MYB proto-oncogene like 1)
- MZT1 (mitotic spindle organizing protein 1)
- NAA15 (N-alpha-acetyltransferase 15, NatA auxiliary subunit)
- NPR3 (natriuretic peptide receptor 3)
- NUBPL (NUBP iron-sulfur cluster assembly factor, mitochondrial)
- OLR1 (oxidized low density lipoprotein receptor 1)
- PEG10 (paternally expressed 10)
- PLEKHB2 (pleckstrin homology domain containing B2)
- RCC1 (regulator of chromosome condensation 1)
- RPS6KA3 (ribosomal protein S6 kinase A3)
- RPUSD4 (RNA pseudouridine synthase D4)
- RUMY1 (regulator of UNG2 and MKLN1 interacting yippee protein 1)
- RUMY2 (RUMY family member 2)
- RUMY3 (RUMY family member 3)
- RUMY4 (RUMY family member 4)
- SERP1 (stress associated endoplasmic reticulum protein 1)
- SGMS1 (sphingomyelin synthase 1)
- SPOPL (speckle type BTB/POZ protein like)
- TMTC3 (transmembrane O-mannosyltransferase targeting cadherins 3)
- TRPS1 (transcriptional repressor GATA binding 1)

Gene list: PMC6393973-12885 2019 5322 MOESM1 ESM.xlsx-Diff Data UP-Annotation
Study: PMC6393973
